metathoracic segment
Drosophila melanogaster, Alliance of Genome Resources curated wild-type expression

The third (most posterior) segment of the thorax.

Identifier: FBbt:00000019
Parent terms: is a thoracic segment
Child terms with annotated genes: embryonic metathoracic segment (21); larval metathoracic segment (123); metathoracic nerve (2); adult metathoracic segment (48); metathoracic neuromere (9); metathoracic segment anterior compartment (1); metathoracic segment posterior compartment (2); metathoracic neuroblast NB3-5 (1)

Genes expressed here (6):
- tsh (teashirt): (embryonic stage 16, in situ reporter) PMID:28305845; (embryonic stage 17, in situ reporter) PMID:28305845; 6 more
- nub (nubbin): (embryonic stage 12, RNA in situ) PMID:1685891; (embryonic stage 13, RNA in situ) PMID:1685891
- kn (knot): (embryonic stage 12, immunohistochemistry) PMID:15314643; (embryonic stage 11, immunohistochemistry) PMID:15314643
- NaCP60E (Na channel protein 60E): (adult stage, immunohistochemistry) PMID:12488978
- Dll (Distal-less): (embryonic stage 14, in situ reporter) PMID:17223100; (embryonic stage 12, in situ reporter) PMID:17223100; 1 more
- bs (blistered): (embryonic stage 15, immunohistochemistry) PMID:7600954; (embryonic stage 15, RNA in situ) PMID:7600954; 6 more

Further genes annotated to more specific terms (180):
dpp, Gr61a, sens, Poxn, puc, disco-r, ct, Gr66a, vn, Drak, Act57B, Appl, Notum, Egfr, Ir56d, bab1, Sema2a, Antp, pros, Kr, sd, sty, peg, Sema1a, Ir20a,
Gr28b, Gr89a, Ir62a, Pgant3, FMRFaR, Gr64f, Desi, Nckx30C, Ir56b, pdm3, Sans, Gr36a, per, rho, CdGAPr, kek5, al, fl(2)d, Pgant6, smid, robo2, sbb, Gr64c, ORMDL, gsb-n,
dac, phtm, Pgant5, dpn, EcR, Tmc, Ten-m, nocte, Pgant7, FoxL1, Gr43a, Ser, eve, ham, ph-p, heca, br, Wnt5, Pgant9, Art4, ato, Gr33a, sna, mir-263b, Gr32a,
pnr, Piezo, Gr22e, Gr39a, Gr68a, grh, aos, Nos, Cdk1, cas, O-fut1, vg, Tap42, NetB, ptc, Cpr47Ee, E(spl)m6-BFM, Ptx1, Tk, Tep4, gcm, pain, fru, nompC, Ugt36A1,
RYBP, trx, rn, caup, AdoR, upd3, Pgant35A, Pu, ap, Ir56a, wg, Tg, Gr58c, mGluR, mir-ban, CheB38c, upd1, Ubx, tey, Hey, disco, Cyp6a17, Pgant4, tkv, ci,
Ir47a, da, alphaTub84B, Rbfox1, Optix, lms, dsx, ph-d, bbg, Rm62, esg, futsch, Gdh, mthl10, mirr, bi, PRAS40, Cyp310a1, hh, ds, ex, p130CAS, how, cato, Sox15,
fj, Met, Ir76b, Gr5a, T48, tau, dally, CG31776, ss, kek1, unpg, N, 18w, nau, fz, Gr64e, Burs, nan, eIF4A, cnc, betaTub60D, ara, Ir52a, Obp57e, en,
trol, Pgant1, Gp150, grn, pdm2
